Organism: Homo sapiens
Source: miEAA, miRPathDB GO Biological process mature

microRNAs (1):
hsa-miR-181a-5p

microRNA set: positive regulation of phospholipid translocation
